Organism: Homo sapiens
Source: miEAA, NPInter mature

microRNAs (62):
- hsa-miR-1193
- hsa-miR-1244
- hsa-miR-1258
- hsa-miR-1270
- hsa-miR-1278
- hsa-miR-1305
- hsa-miR-1324
- hsa-miR-136-3p
- hsa-miR-149-3p
- hsa-miR-181b-3p
- hsa-miR-181b-5p
- hsa-miR-1914-3p
- hsa-miR-193b-3p
- hsa-miR-196b-3p
- hsa-miR-198
- hsa-miR-205-3p
- hsa-miR-2116-3p
- hsa-miR-219a-1-3p
- hsa-miR-23b-3p
- hsa-miR-302b-3p
- hsa-miR-302c-3p
- hsa-miR-302d-3p
- hsa-miR-30c-1-3p
- hsa-miR-30c-2-3p
- hsa-miR-31-5p
- hsa-miR-3120-3p
- hsa-miR-3134
- hsa-miR-3143
- hsa-miR-3162-5p
- hsa-miR-3166
- hsa-miR-3180-3p
- hsa-miR-3185
- hsa-miR-331-3p
- hsa-miR-335-3p
- hsa-miR-384
- hsa-miR-409-3p
- hsa-miR-421
- hsa-miR-4266
- hsa-miR-4269
- hsa-miR-4282
- hsa-miR-4305
- hsa-miR-432-3p
- hsa-miR-4328
- hsa-miR-488-3p
- hsa-miR-513a-3p
- hsa-miR-513b-5p
- hsa-miR-518a-3p
- hsa-miR-520a-3p
- hsa-miR-525-3p
- hsa-miR-527
- hsa-miR-543
- hsa-miR-545-3p
- hsa-miR-548c-3p
- hsa-miR-548k
- hsa-miR-548l
- hsa-miR-548p
- hsa-miR-571
- hsa-miR-615-3p
- hsa-miR-620
- hsa-miR-633
- hsa-miR-665
- hsa-miR-7-2-3p

microRNA set: ILF2
